Organism: Mus musculus
Source: Mouse Genome Informatics, Mammalian Phenotype annotations of single-gene genotypes

Genes whose perturbation gives this phenotype (14):
- Nrg1 (neuregulin 1): Nrg1<tm1Leth>/Nrg1<tm1Leth> PMID:8643489
- Plxna4 (plexin A4): Plxna4<tm1Hfu>/Plxna4<tm1Hfu> PMID:15814794
- Arhgap35 (Rho GTPase activating protein 35): Arhgap35<tm1Jset>/Arhgap35<tm1Jset> PMID:11283609
- Lmx1a (LIM homeobox transcription factor 1 alpha): Lmx1a<dr-J>/Lmx1a<dr-J> PMID:10842066
- Fbln1 (fibulin 1): Fbln1<Gt(XST011)Byg>/Fbln1<Gt(XST011)Byg> PMID:18538758
- Hoxa1 (homeobox A1): Hoxa1<tm1Ipc>/Hoxa1<tm1Ipc> PMID:1680563; Hoxa1<tm1Mrc>/Hoxa1<tm1Mrc> PMID:1346922; Hoxa1<tm1Rez>/Hoxa1<tm1Rez> PMID:15367676
- Hoxb (homeobox B cluster): Hoxb<tm1Brd>/Hoxb<tm1Brd> PMID:10885747
- Erbb2 (erb-b2 receptor tyrosine kinase 2): Erbb2<tm1Gne>/Erbb2<tm1Gne> PMID:9362461; Erbb2<tm1Haus>/Erbb2<tm1Haus> PMID:7477377
- Hoxa3 (homeobox A3): Hoxa3<tm1Mrc>/Hoxa3<tm1Mrc> PMID:20498049; Hoxa3<tm1Mrc>/Hoxa3<tm2Nrm> PMID:20498049; Hoxa3<tm2Nrm>/Hoxa3<tm2Nrm> PMID:20498049; 2 more
- Hoxa2 (homeobox A2): Hoxa2<tm1Grid>/Hoxa2<tm1Grid> PMID:7903600
- Megf8 (multiple EGF-like-domains 8): Megf8<tm1.1Ddg>/Megf8<tm1.1Ddg> PMID:24052814
- Egr2 (early growth response 2): Egr2<tm1Pch>/Egr2<tm1Pch> PMID:7903221
- Erbb4 (erb-b2 receptor tyrosine kinase 4): Erbb4<tm1Grl>/Erbb4<tm1Grl> PMID:7477376
- Tbx1 (T-box 1): Tbx1<tm1Bld>/Tbx1<tm1Bld> PMID:11971873

Further genes annotated to more specific terms (9):
Aldh1a2, Chd7, Gbx2, Hoxb3, Kmt2a, Lmo4, Nkx2-9, Tasp1, Tcof1

Phenotype: abnormal glossopharyngeal nerve morphology
any structural anomaly of the sensory and autonomic axons to the parotid gland, carotid body, posterior third of the tongue; the branchial motor component contains motor fibers that innervate muscles that elevate the pharynx and larynx, and the tympanic branch supplies parasympathetic fibers to the otic ganglion
Identifier: MP:0001073
Synonyms: abnormal CN-IX morphology
Parent terms: is a abnormal cranial nerve morphology
Child terms with annotated genes: fusion of glossopharyngeal and vagus nerve (12); glossopharyngeal nerve hypoplasia (3); absent glossopharyngeal nerve (2)
